microRNA set: GO0048678 response to axon injury
Species: Homo sapiens
Database: miEAA, miRWalk GO mature

microRNAs (47):
hsa-miR-497-5p, hsa-miR-1-3p, hsa-miR-93-3p, hsa-miR-504-5p, hsa-miR-24-3p, hsa-miR-34a-5p, hsa-miR-193b-3p, hsa-miR-197-3p, hsa-miR-215-5p, hsa-miR-30c-5p, hsa-miR-663a, hsa-miR-365a-3p, hsa-miR-192-5p, hsa-miR-128-3p, hsa-miR-877-5p, hsa-miR-424-5p, hsa-miR-222-3p, hsa-miR-26b-5p, hsa-miR-375-3p, hsa-miR-16-5p, hsa-miR-103a-3p, hsa-miR-140-5p, hsa-miR-181a-5p, hsa-miR-32-5p, hsa-miR-155-5p,
hsa-miR-22-3p, hsa-miR-296-5p, hsa-miR-378a-3p, hsa-miR-425-5p, hsa-miR-148b-3p, hsa-miR-361-5p, hsa-miR-335-5p, hsa-miR-590-3p, hsa-miR-30a-5p, hsa-miR-296-3p, hsa-miR-377-3p, hsa-miR-9-5p, hsa-miR-31-5p, hsa-miR-122-5p, hsa-miR-101-3p, hsa-miR-92a-3p, hsa-miR-423-3p, hsa-miR-142-3p, hsa-let-7b-5p, hsa-miR-503-5p, hsa-miR-7-5p, hsa-miR-186-5p
